congenital disorder of glycosylation type IIc
Drosophila melanogaster, Alliance of Genome Resources disease annotations

A congenital disorder of glycosylation type II that has material basis in an autosomal recessive mutation of the SLC35C1 gene on chromosome 11p11.2.

Identifier: DOID:0070255
Synonyms: CDG2C; CDG IIc; CDGIIc; congenital disorder of glycosylation type 2C; Rambam Hasharon syndrome; RHS
Parent terms: is a congenital disorder of glycosylation type II; is a autosomal recessive disease
Evidence codes: IEA electronic annotation

Associated genes (1):
- nac (neuronally altered carbohydrate): implicated via orthology, IEA based on SLC35C1 (Hsa), Slc35c1 (Mmu)
